histone H4K12 deacetylase activity, hydrolytic mechanism
Homo sapiens, Gene Ontology annotations

Catalysis of the reaction: histone H4 N6-acetyl-L-lysine (position 12) + H2O = histone H4 L-lysine (position 12) + acetate. This reaction represents the removal of an acetyl group from lysine at position 12 of the histone H4 protein.

Identifier: GO:0140937
Synonyms: histone deacetylase activity (H4-K12 specific); histone H4-K12 deacetylase activity
Parent terms: is a histone H4K deacetylase activity; is a histone deacetylase activity, hydrolytic mechanism
Aspect: molecular function
Evidence codes: IDA direct assay

Genes annotated directly (1):
- SIRT1 (sirtuin 1): enables, IDA PMID:15469825
